# monocarboxylic acid transport

Organism: Pseudomonas aeruginosa PAO1
Source: Gene Ontology annotations
Aspect: biological process
Evidence codes: IEA electronic annotation

The directed movement of monocarboxylic acids into, out of or within a cell, or between cells, by means of some agent such as a transporter or pore.

Genes annotated directly (1):
- PA5159 (multidrug resistance protein): involved in, IEA

Further genes annotated to more specific terms (17):
mucK, PA2322, PA4589, PA1764, PA1288, PA0241, PA3234, PA2777, alg44, atuH, PA1651, PA5160, PA2004, PA1051, PA1887, lldP, PA4606

Identifier: GO:0015718
Parent terms: is a carboxylic acid transport
Child terms with annotated genes: acetate transport (1); pyruvate transport (1); bile acid and bile salt transport (3); formate transport (1); lactate transport (1); uronic acid transmembrane transport (1); fatty acid transport (5); aldonate transmembrane transport (3); benzoate transport (1); 3-hydroxyphenylpropionic acid transmembrane transport (1)
